# NR4A1 (nuclear receptor subfamily 4 group A member 1)

Organism: Homo sapiens
Source: ChEA3 tissue library, adipose
Content: genes co-expressed with the factor in samples of this tissue

Co-expressed genes (300):
JUNB NR4A2 EGR3 NR4A3 CSRNP1 ZNF331 PPP1R15A FOSB ZFP36 SOCS3 IER2 BHLHE40 C11orf96 NFKBIZ DUSP1 GADD45B SLC2A3 MYC CH507-42P11.8 EGR1 SERTAD1 FOSL2 ATF3 FOS HBEGF
ADAMTS1 KLF4 SIK1 ARID5A ADAMTS4 PIM1 SEMA4A PLK3 GPRC5A MIDN SLC25A25 MCL1 EGR2 CXCL2 KDM6B JUN DUSP2 TRIB1 PPP1R15B OSM SGK1 GATA6 PLSCR2 CDH19 C7
C3orf36 SBNO2 TBX20 RPS16P5 RP11-415I12.2 CHD1 TFF3 CREM BANF1P1 CHSY1 PDE4B RPL3P6 MARK2P8 LETM2 UBE2CP3 RP11-631M6.3 FDPSP3 RELT RRP12 CRISPLD2 ZNF460 SELE SNAI1 PPRC1 THBD
NAMPT ASTL USP36 CEBPD RP11-16E23.4 HES1 RP11-384A12.1 PNRC1 TGFB3 MAP3K8 PLA2G5 ITPRIP CCL21 COL4A3 NFKBID C2CD4B NFIL3 CH25H RP11-342F17.1 RP11-356I18.1 RP5-916O11.3 MROH5 C11orf91 ELL RP11-293A21.2
CTD-2036J7.1 PLCXD3 ETS2 COL4A4 SEMA4C IGHV2-26 DUSP5 RFX2 ARL5B ETF1P2 AKAP13 MT1M FER1L4 KLHL15 NFASC RP11-391L3.5 DLC1 RBKS HIVEP1 PEBP1P3 JMJD6 ITGB8 CYSLTR2 IGHV3-64 RPS20P22
RP11-43D4.2 IL4R RARA RP11-86K22.1 ADGRD1 DYNLT4 CD69 TSC22D2 PLAUR NRXN1 PGAP1 BCOR SLC25A44 RP11-668G10.2 PDCD1 GPRC5D RP1-47A17.1 ACSM6 IGKV1-33 GAS7 ACE2 VPS37B FCAR BLZF2P IGLV2-11
SOX17 IGHV4-55 SOD2 SLFNL1 IGHV3-21 MCEMP1 SLC10A1 TREH DEFA5 CH17-60O17.5 RP11-274J7.3 TLNRD1 RPL12P31 RGPD5 TNS4 ARAP2 MAP3K14 MAT2A IGHG2 LONRF3 TMOD2 ZC3H12A ADAMTSL2 SAMSN1 RP11-486B10.4
IGLV1-40 IGKV1D-13 ZBTB21 RP11-254B13.4 OR10A2 KRT18P16 SLCO4A1 ADAMTS9 IGHA1 EIF4EP1 FBXW4P1 CCDC85C IL17REL EIF4A3 AC012314.19 TRA2B ITPKC CH17-212P11.4 FABP2 CCL11 IRF1 NFATC2 IGHA2 IGLC1 THBS1
PXDNL ICAM4 CDC42EP2 IGLL5 NFATC1 RNF122 IGHV3-33 MGAM RHOB TCF21 JMJD1C IGLV1-51 CLDN19 IGKJ5 RYR2 MT1A RP11-354B3.1 PROX1 AGO2 KLF10 AP004290.1 SKIL IGHV4-39 QRFP SPATA31G1
ERN1 IGHJ4 GRID2 CCN1 RP11-117N2.2 DOT1L JUND CCL2 EVA1C CATSPERB IGKJ4 FAIM2 IGHV1-24 PNP ID2 GSTM3P2 INMT ARID5B KCNN3 RGS16 CR1 IGLV6-57 CNKSR3 IGKV3-15 IGHV4-61
RANBP2 SLCO2A1 HOMER1 SUMO2P8 MYADM HIVEP2 TAMALIN KCNE4 IGKV4-1 NLRP3 CGNL1 IGKJ1 RP11-571F15.2 MAFK CTC-232P5.4 RPL4P6 IGLV3-25 RP11-779O18.2 MCTP2 BTG2 HLX IGKC IGHV3-74 RP11-462D18.2 IGLV3-21
RP11-392A14.9 IGLC3 UNC13A PLCG2 ART1 DPRXP1 ITPR1 CEACAM7 APOLD1 ISL1 LMNA PRELID1P3 CCDC141 ID3 ART4 AC136616.2 CLCF1 IGHV1-2 SPSB1 KRT18P57 IGKV3OR2-268 NTNG2 BACH1 SCN7A UBR4
